Organism: Homo sapiens
Source: ChEA3 tissue library, circulatory
Content: genes co-expressed with the factor in samples of this tissue

Co-expressed genes (300):
ZNF527, PGBD4, HYKK, ZNF665, PIAS2, ZNF568, KIR3DX1, NPFFR1, MCF2L2, FBXO48, SAG, RP11-111M22.2, ZNF891, TOGARAM2, ZNF566, CA5A, SEC14L6, ZNF383, GPLD1, FAM227A, NANOG, WDR31, NUGGC, SUZ12P1, ZNF713,
TCEANC, LRRC74B, ZNF556, ZNF493, GDAP2, METTL21A, SLC14A2, TFAP4, ARIH1, EML6, ZNF273, DENND2C, ZNF382, FRRS1L, RSKR, CTC-281F24.3, MDM4, ZNF570, GIPR, TSPAN19, ZNF826P, RP11-307A17.2, HSPBAP1, RNASEH2B, SEPTIN14,
CYP3A5, NCMAP, TRAPPC2, ERBB3, C3orf70, AKAP5, FAM221A, OPRD1, CHRNA7, RO60, ZNF829, AP003068.18, SH2D3A, SCIN, MAP3K13, PTGES3L, KLHL33, KCNA7, ZNF490, CCR4, ZNF234, DNAL1, CDC20B, RC3H1, ANKS4B,
RP5-1198O20.5, GCNT3, ZNF660, ZNF101, CATSPER2, LILRA2, CYP4F8, HLA-DQA1, ZNF773, EXOSC6, ADGRD2, ZNF835, CEP43, CNOT2, ETFBKMT, LCN15, ZBTB8B, PLXDC1, STXBP4, GYG2P1, KIF6, TMEM266, NAPG, ZC3H12D, RP11-10O17.1,
PTBP2, C5AR2, CATSPERG, ZNF844, SEC14L5, ABHD18, ZNF652, UQCRHL, GPR83, C12orf60, GPM6B, FBXL20, MMS22L, CA5B, ZNF121, MEIOC, RP11-762H8.2, MTHFD2L, TYW5, PRDM7, RP11-231P20.2, CROCCP3, TTC39B, SLC24A4, LRRC19,
ZNF224, CFAP68, TRIM72, ZNF7, PDE6A, SFXN2, RP5-1000K24.2, ZNF419, TNRC6B, GSTO2, RHD, ZNF320, HYCC2, ZCCHC8, TCF23, MYO18A, UPB1, CHRM5, SRGAP1, ZNF540, MYO15A, DMAC2L, NCOA1, CYP1A2, SLC35E3,
AC010287.1, HCAR1, ZNF766, TRMT9B, PLA2G4D, ZNF396, SCAND2P, KLHL28, TMC4, ALG14, SLC4A5, PAPOLG, ILDR2, GANC, THAP5, HACE1, TMEM236, GPR85, ZNF345, INPP5B, WDR17, SDK2, PTAFR, FBXO27, SLC27A5,
PPM1K, AP4S1, AMY2B, ZNF333, TMEM67, NAALADL2, IZUMO1, CTCFL, TSLIG3C, ETNK1, SPPL2A, SLC30A4, NT5DC3, ZNF268, AS3MT, UGT1A1, SMYD4, DNAH7, C15orf40, CARF, XPNPEP3, ZNF70, AC156455.2, ZNF200, RIC3,
A1BG, VENTX, GTF2IRD2, ZBP1, MRPL42, RP11-454F8.2, MOGAT3, CHDH, TMEM33, RUFY2, ZNF611, SRGAP3, ZNF385D, TMEM116, CSMD3, ZNF431, ACVR2B, GREB1, ZNF850, C8orf44, C2orf81, BACH2, SRARP, SPIB, DISP2,
ADGRF1, AC000367.1, DUSP19, ASB3, ZNF793, ZKSCAN3, CDKL1, SSTR2, TRIM13, ADCY2, EIF4E, PXYLP1, DPY19L1P1, RIMS2, SACK1F, RP11-286N22.8, CA13, BDH1, ZNF662, FAM106A, PLEKHA5, ATP1B2, FOXL2NB, RP11-169L17.3, KCNJ14,
ZNF546, AC007040.11, SPN, CFAP97D1, AVIL, CAPS, TMEM144, ZNF37BP, TLK1, MACC1, ZNF788P, ZBTB20, HINFP, LGI1, RP11-586D19.1, SLC36A2, ZFP82, CRPPA, WDR93, ATXN3, CFAP92, PLA2G2D, ASPA, PTCHD1, RASSF6,
INAVA, RYR3, RP11-1016B18.1, CACNA1A, SPIRE2, RP11-74M13.4, ZNF765, UBE2Q2P2, RPS6KA5, CHST12, PCBD2, ZNF385C, ZNF969P, TRIM73, BCL11A, SFI1, DCUN1D1, PSD4, VWA5B1, BBIP1, ZNF440, COL10A1, CASP8, ZNG1E, CCDC30

Transcription factor: ZNF674 (zinc finger protein 674)
